Organism: Mus musculus
Source: Gene Ontology annotations
Aspect: cellular component
Evidence codes: IDA direct assay; ISO sequence orthology; ISS sequence or structural similarity

Genes annotated directly (2):
- Pla2g5 (phospholipase A2, group V): located in, IDA PMID:16407308
- Adam8 (a disintegrin and metallopeptidase domain 8): located in, ISS; ISO

Further genes annotated to more specific terms (4):
- Lamp1 (lysosomal-associated membrane protein 1)
- Mpeg1 (macrophage expressed gene 1)
- Pfpl (pore forming protein-like)
- Slc48a1 (solute carrier family 48 (heme transporter), member 1)

GO term: phagolysosome
A membrane-bounded intracellular vesicle formed by maturation of an early phagosome following the ingestion of particulate material by phagocytosis; during maturation, phagosomes acquire markers of late endosomes and lysosomes.
Identifier: GO:0032010
Parent terms: is a secondary lysosome; is a phagocytic vesicle
Child terms with annotated genes: phagolysosome membrane (4)
